Organism: Homo sapiens
Source: Probes & Drugs

Targets (5):
- CA7 (carbonic anhydrase 7): biochemical pActivity 8.26
- CA1 (carbonic anhydrase 1): biochemical pActivity 7.22
- CA2 (carbonic anhydrase 2): biochemical pActivity 7.17
- CA5A (carbonic anhydrase 5A): biochemical pActivity 8.09
- CA5B (carbonic anhydrase 5B): biochemical pActivity 8.09

Compound: PD181661
